Organism: Homo sapiens
Source: Rat Genome Database disease ontology annotations
Evidence codes: EXP inferred from experiment; IAGP association of genotype and phenotype

Genes annotated directly (1):
- PROM1 (prominin 1): EXP from CTD; IAGP from ClinVar; IAGP from OMIM; 3 more

Disease: retinal macular dystrophy 2
A retinal macular dystrophy characterized by slowly progressive ''bull's eye'' maculopathy, mild visual impairment, and central scotomata that has material basis in heterozygous mutation in the PROM1 gene on chromosome 4p15.32.
Identifier: DOID:0070517
Synonyms: MCDR2; retinal macular dystrophy type 2
Parent terms: is a retinal macular dystrophy
